# Human rhinovirus A38 2A

Organism: Homo sapiens
Source: Enrichr library Virus-Host PPI P-HIPSTer 2020
Set type: human proteins that interact, or are predicted to interact, with a virus or viral protein
Resource: http://phipster.org/

Genes (12):
YWHAG, STAT1, SFN, STAT3, YWHAE, SRC, YWHAH, YWHAB, GRB2, YWHAQ, YWHAZ, ARHGEF4
